# AST-487

Organism: Homo sapiens
Source: Harmonizome dataset DGIdb Drug Targets 2026
Set type: drug
Association: protein-drug associations by data aggregation and curation
Measurement: association by data aggregation

Genes (37):
CAMKK2 LATS2 LATS1 MELK RET DAPK3 HCK PRKACA MAP4K2 TYRO3 LTK CDK8 TAOK1 CLK2 MAP4K4 FYN LRRK2 MAPK10 ROS1 CLK4 ROCK2 NTRK3 NTRK2 KIT LCK
PDGFRA AURKA CSF1R NTRK1 ABL1 KDR MAPK14 FLT1 FLT3 PDGFRB FGFR1 JAK2

Link: https://dgidb.org/results?searchType=drug&searchTerms=AST-487
